decreased RNA level during cellular response to oxidative stress
Schizosaccharomyces pombe, PomBase single-locus phenotype annotations

A cell phenotype observed in the vegetative growth phase of the life cycle in which the amount of RNA measured in a cell during a cellular response to oxidative stress is lower than normal. Total RNA or a specific RNA may be affected.

Identifier: FYPO:0001280
Synonyms: decreased RNA level during cellular response to oxidative stress during vegetative growth; decreased RNA level during oxidative stress response; decreased transcript level during cellular response to oxidative stress; reduced RNA level during cellular response to oxidative stress
Parent terms: is a decreased RNA level during vegetative growth

Genes whose perturbation gives this phenotype (1):
- sin1 (MAP kinase-interacting protein Sin1): sin1delta (deletion, cell growth assay) PMID:10428959
